Organism: Homo sapiens
Source: Harmonizome dataset HMDB Metabolites of Enzymes
Set type: metabolite
Association: protein-metabolite associations by manual literature curation
Measurement: association by literature curation

Genes (34):
- APOA1 (apolipoprotein A1)
- APOA4 (apolipoprotein A4)
- APOA5 (apolipoprotein A5)
- APOB (apolipoprotein B)
- APOC3 (apolipoprotein C3)
- APOE (apolipoprotein E)
- CD36 (CD36 molecule (CD36 blood group))
- CEL (carboxyl ester lipase)
- CES1 (carboxylesterase 1)
- CETP (cholesteryl ester transfer protein)
- CPT1A (carnitine palmitoyltransferase 1A)
- CPT1B (carnitine palmitoyltransferase 1B)
- CPT2 (carnitine palmitoyltransferase 2)
- DGAT1 (diacylglycerol O-acyltransferase 1)
- DGAT2 (diacylglycerol O-acyltransferase 2)
- LIPA (lipase A, lysosomal acid type)
- LIPC (lipase C, hepatic type)
- LIPE (lipase E, hormone sensitive type)
- LIPF (lipase F, gastric type)
- LIPG (lipase G, endothelial type)
- LPL (lipoprotein lipase)
- MGLL (monoglyceride lipase)
- MOGAT1 (monoacylglycerol O-acyltransferase 1)
- MOGAT2 (monoacylglycerol O-acyltransferase 2)
- MOGAT3 (monoacylglycerol O-acyltransferase 3)
- MTTP (microsomal triglyceride transfer protein)
- P4HB (prolyl 4-hydroxylase subunit beta)
- PLB1 (phospholipase B1)
- PNLIP (pancreatic lipase)
- PNLIPRP1 (pancreatic lipase related protein 1)
- PNLIPRP2 (pancreatic lipase related protein 2 (gene/pseudogene))
- PNPLA3 (patatin like domain 3, 1-acylglycerol-3-phosphate O-acyltransferase)
- PNPLA4 (patatin like domain 4, phospholipase and triacylglycerol lipase)
- SLC27A1 (solute carrier family 27 member 1)

Gene set: TG(18:1(11Z)/20:4(8Z,11Z,14Z,17Z)/o-18:0)
Link: http://www.hmdb.ca/metabolites/HMDB49617
